GJD2 (Homo sapiens): relations recorded in MSigDB transcription factor motif sets

GJD2 has its expression controlled by AHR; AR; ATF2; ATF4; CREB1; CRX; E4F1; FOXM1; GCM1; LEF1; MAZ; NR1H3; PAX3; PITX2; RXRB; SP1; TCF3; VSX1.